# U12-type spliceosomal complex (GO:0005689)

Organism: Homo sapiens
Source: miEAA, GO Annotations indirect mature

microRNAs (526):
hsa-miR-124-5p, hsa-miR-382-3p, hsa-miR-325, hsa-miR-1267, hsa-miR-1285-3p, hsa-miR-485-5p, hsa-miR-576-3p, hsa-miR-6823-5p, hsa-miR-7111-5p, hsa-miR-1295b-3p, hsa-miR-6504-3p, hsa-miR-627-5p, hsa-miR-4470, hsa-miR-5001-3p, hsa-miR-190a-3p, hsa-miR-2467-3p, hsa-let-7b-5p, hsa-miR-7847-3p, hsa-miR-454-5p, hsa-miR-3191-5p, hsa-miR-7108-3p, hsa-miR-493-5p, hsa-miR-3650, hsa-miR-3190-3p, hsa-miR-22-3p,
hsa-miR-373-3p, hsa-miR-302c-3p, hsa-miR-328-5p, hsa-miR-6758-5p, hsa-miR-1234-3p, hsa-miR-5693, hsa-miR-4516, hsa-miR-4646-5p, hsa-miR-410-3p, hsa-miR-5003-3p, hsa-miR-30a-5p, hsa-miR-1825, hsa-miR-4685-5p, hsa-miR-296-3p, hsa-miR-452-3p, hsa-miR-3189-3p, hsa-miR-1262, hsa-miR-575, hsa-miR-504-5p, hsa-miR-183-3p, hsa-miR-331-3p, hsa-miR-548g-5p, hsa-miR-424-3p, hsa-miR-1260b, hsa-miR-3190-5p,
hsa-miR-7154-3p, hsa-miR-876-3p, hsa-miR-4668-5p, hsa-miR-6513-5p, hsa-miR-582-5p, hsa-miR-4632-3p, hsa-miR-4784, hsa-miR-3187-3p, hsa-miR-4759, hsa-miR-6830-5p, hsa-miR-4726-3p, hsa-miR-5590-3p, hsa-miR-1306-5p, hsa-miR-650, hsa-miR-5000-5p, hsa-miR-5590-5p, hsa-miR-744-5p, hsa-miR-302d-3p, hsa-miR-8085, hsa-miR-3665, hsa-miR-4314, hsa-miR-664b-3p, hsa-miR-490-3p, hsa-miR-3929, hsa-miR-4297,
hsa-miR-330-5p, hsa-miR-30a-3p, hsa-miR-6086, hsa-miR-1-3p, hsa-miR-498-5p, hsa-miR-6753-5p, hsa-miR-541-3p, hsa-miR-3155b, hsa-miR-30b-3p, hsa-miR-4701-3p, hsa-miR-6783-3p, hsa-miR-4722-5p, hsa-miR-449b-5p, hsa-miR-3176, hsa-miR-6808-5p, hsa-miR-21-5p, hsa-miR-1908-3p, hsa-miR-6511a-5p, hsa-miR-3922-3p, hsa-miR-1912-3p, hsa-miR-4677-3p, hsa-miR-520g-3p, hsa-miR-3714, hsa-miR-19b-3p, hsa-miR-3192-5p,
hsa-miR-1275, hsa-miR-654-5p, hsa-miR-625-5p, hsa-miR-3913-5p, hsa-miR-4447, hsa-miR-4665-5p, hsa-miR-1914-3p, hsa-miR-4766-5p, hsa-miR-503-3p, hsa-miR-26b-5p, hsa-let-7e-5p, hsa-miR-4261, hsa-miR-4793-3p, hsa-miR-6890-3p, hsa-miR-6878-5p, hsa-miR-16-5p, hsa-miR-20b-3p, hsa-miR-6837-3p, hsa-miR-548f-5p, hsa-miR-6840-3p, hsa-miR-6715b-3p, hsa-miR-548au-3p, hsa-miR-5681a, hsa-miR-6831-3p, hsa-miR-142-5p,
hsa-miR-4638-5p, hsa-miR-8069, hsa-miR-8485, hsa-miR-20b-5p, hsa-miR-766-3p, hsa-miR-660-3p, hsa-miR-15b-5p, hsa-miR-10a-5p, hsa-miR-3612, hsa-miR-6870-5p, hsa-miR-92b-3p, hsa-miR-4723-5p, hsa-miR-6779-5p, hsa-miR-363-3p, hsa-miR-661, hsa-miR-222-3p, hsa-miR-6077, hsa-miR-150-5p, hsa-miR-6506-5p, hsa-miR-3148, hsa-miR-4452, hsa-miR-4767, hsa-miR-6885-5p, hsa-miR-149-5p, hsa-miR-4529-5p,
hsa-miR-30e-5p, hsa-miR-371a-5p, hsa-miR-4434, hsa-miR-4999-5p, hsa-miR-4718, hsa-miR-501-5p, hsa-miR-6738-5p, hsa-miR-4747-5p, hsa-miR-326, hsa-miR-593-3p, hsa-miR-5571-5p, hsa-miR-5192, hsa-miR-4330, hsa-miR-6849-3p, hsa-miR-6769b-5p, hsa-miR-412-3p, hsa-miR-4672, hsa-miR-6856-3p, hsa-miR-642b-3p, hsa-miR-1911-3p, hsa-miR-199b-5p, hsa-miR-138-2-3p, hsa-miR-767-5p, hsa-miR-6764-3p, hsa-miR-320a-3p,
hsa-miR-6837-5p, hsa-miR-526b-3p, hsa-miR-5189-5p, hsa-miR-3187-5p, hsa-miR-450a-1-3p, hsa-miR-6875-3p, hsa-miR-93-3p, hsa-miR-4699-3p, hsa-miR-509-5p, hsa-miR-302e, hsa-miR-579-3p, hsa-miR-1296-5p, hsa-miR-6824-3p, hsa-miR-2681-5p, hsa-miR-6852-5p, hsa-miR-1304-3p, hsa-miR-3175, hsa-miR-6769a-5p, hsa-miR-7977, hsa-miR-4676-5p, hsa-miR-558, hsa-miR-4482-5p, hsa-miR-502-3p, hsa-miR-655-5p, hsa-miR-6867-5p,
hsa-miR-539-5p, hsa-miR-4525, hsa-miR-125b-5p, hsa-miR-193b-3p, hsa-miR-4743-5p, hsa-miR-551b-5p, hsa-miR-5011-5p, hsa-miR-6754-3p, hsa-miR-3689b-3p, hsa-miR-501-3p, hsa-miR-5196-5p, hsa-miR-6799-5p, hsa-miR-577, hsa-miR-643, hsa-miR-4418, hsa-miR-3150b-3p, hsa-miR-1205, hsa-miR-3156-3p, hsa-miR-6832-5p, hsa-miR-642a-3p, hsa-miR-183-5p, hsa-miR-6739-5p, hsa-miR-7160-5p, hsa-miR-149-3p, hsa-miR-4432,
hsa-miR-8052, hsa-miR-2276-3p, hsa-miR-4451, hsa-miR-124-3p, hsa-miR-6512-3p, hsa-miR-4651, hsa-miR-4793-5p, hsa-miR-4639-5p, hsa-miR-7114-5p, hsa-miR-18a-3p, hsa-miR-603, hsa-miR-519d-3p, hsa-miR-6741-3p, hsa-miR-4776-3p, hsa-miR-30b-5p, hsa-miR-6788-5p, hsa-miR-8080, hsa-miR-6807-5p, hsa-miR-6756-5p, hsa-miR-7106-5p, hsa-miR-802, hsa-miR-383-3p, hsa-miR-6888-5p, hsa-miR-548c-3p, hsa-miR-17-5p,
hsa-miR-4485-5p, hsa-miR-6894-5p, hsa-miR-541-5p, hsa-miR-6815-5p, hsa-miR-508-5p, hsa-miR-6746-5p, hsa-miR-1185-1-3p, hsa-miR-877-3p, hsa-miR-15a-3p, hsa-miR-4639-3p, hsa-miR-500a-3p, hsa-miR-205-3p, hsa-miR-186-3p, hsa-miR-6782-5p, hsa-miR-411-5p, hsa-miR-204-3p, hsa-miR-1307-3p, hsa-miR-3689a-3p, hsa-miR-194-3p, hsa-miR-138-1-3p, hsa-miR-136-5p, hsa-miR-365a-5p, hsa-let-7g-3p, hsa-miR-612, hsa-miR-4728-5p,
hsa-miR-4487, hsa-miR-1910-3p, hsa-miR-6715a-3p, hsa-miR-1273h-5p, hsa-miR-19a-3p, hsa-miR-1281, hsa-miR-382-5p, hsa-miR-324-3p, hsa-miR-6742-3p, hsa-miR-484, hsa-miR-4494, hsa-miR-7113-5p, hsa-miR-23b-5p, hsa-miR-3165, hsa-miR-6734-5p, hsa-miR-6749-5p, hsa-miR-345-5p, hsa-miR-6882-3p, hsa-miR-548x-5p, hsa-miR-365b-5p, hsa-miR-127-5p, hsa-miR-649, hsa-miR-376a-2-5p, hsa-miR-6785-5p, hsa-miR-34c-5p,
hsa-miR-5089-5p, hsa-miR-6744-5p, hsa-miR-4789-3p, hsa-miR-221-3p, hsa-miR-377-5p, hsa-miR-93-5p, hsa-miR-8058, hsa-miR-5589-5p, hsa-miR-3124-3p, hsa-miR-4659b-5p, hsa-miR-6720-5p, hsa-miR-3670, hsa-miR-3184-5p, hsa-miR-329-3p, hsa-miR-887-5p, hsa-miR-192-5p, hsa-miR-665, hsa-let-7f-2-3p, hsa-miR-518c-5p, hsa-miR-196a-3p, hsa-miR-548q, hsa-miR-520a-3p, hsa-miR-302a-3p, hsa-miR-4643, hsa-miR-2053,
hsa-miR-466, hsa-miR-26a-5p, hsa-miR-30c-2-3p, hsa-miR-137-3p, hsa-miR-924, hsa-miR-7151-3p, hsa-miR-6734-3p, hsa-miR-1537-3p, hsa-miR-6838-3p, hsa-miR-323a-5p, hsa-miR-592, hsa-miR-6089, hsa-miR-4282, hsa-miR-6124, hsa-miR-4478, hsa-miR-4255, hsa-miR-6731-5p, hsa-miR-6794-3p, hsa-miR-6883-5p, hsa-miR-6858-3p, hsa-miR-4456, hsa-miR-6721-5p, hsa-miR-6736-5p, hsa-miR-372-3p, hsa-miR-4738-5p,
hsa-miR-5586-3p, hsa-miR-455-3p, hsa-miR-5704, hsa-miR-7703, hsa-miR-548aw, hsa-miR-4257, hsa-miR-197-3p, hsa-miR-3155a, hsa-miR-3149, hsa-miR-608, hsa-miR-378a-3p, hsa-miR-4736, hsa-miR-548aj-5p, hsa-miR-511-3p, hsa-miR-6884-5p, hsa-miR-4731-5p, hsa-miR-520e-3p, hsa-miR-6749-3p, hsa-miR-4768-3p, hsa-miR-4717-5p, hsa-miR-4695-5p, hsa-miR-4722-3p, hsa-miR-5696, hsa-miR-1206, hsa-miR-4252,
hsa-miR-148b-3p, hsa-miR-520c-3p, hsa-let-7a-2-3p, hsa-miR-30c-5p, hsa-miR-423-3p, hsa-miR-4659a-5p, hsa-miR-4738-3p, hsa-miR-215-5p, hsa-miR-3911, hsa-miR-6791-3p, hsa-miR-6893-5p, hsa-miR-1537-5p, hsa-miR-4457, hsa-miR-4531, hsa-miR-4789-5p, hsa-miR-362-3p, hsa-miR-5698, hsa-miR-6735-3p, hsa-miR-629-3p, hsa-miR-4428, hsa-miR-939-3p, hsa-miR-6778-3p, hsa-miR-302b-3p, hsa-miR-6747-3p, hsa-miR-4665-3p,
hsa-miR-1185-2-3p, hsa-miR-605-5p, hsa-miR-4760-3p, hsa-miR-6516-5p, hsa-miR-449a, hsa-miR-7107-5p, hsa-miR-548n, hsa-miR-379-5p, hsa-miR-6833-5p, hsa-miR-6727-3p, hsa-miR-196a-5p, hsa-miR-3160-3p, hsa-miR-34a-5p, hsa-miR-503-5p, hsa-miR-545-5p, hsa-miR-376a-3p, hsa-miR-943, hsa-miR-202-5p, hsa-miR-6836-3p, hsa-miR-6771-5p, hsa-miR-3130-3p, hsa-miR-324-5p, hsa-miR-2861, hsa-miR-3529-5p, hsa-miR-520d-3p,
hsa-miR-597-5p, hsa-miR-1292-5p, hsa-miR-6511b-5p, hsa-miR-4649-3p, hsa-miR-218-5p, hsa-miR-92a-3p, hsa-miR-25-3p, hsa-miR-340-5p, hsa-miR-100-5p, hsa-miR-4318, hsa-miR-3941, hsa-miR-23a-5p, hsa-miR-4693-3p, hsa-miR-3120-3p, hsa-miR-5009-5p, hsa-miR-4422, hsa-miR-4707-5p, hsa-miR-1827, hsa-let-7c-5p, hsa-miR-30c-1-3p, hsa-miR-4659a-3p, hsa-miR-1295b-5p, hsa-miR-532-3p, hsa-miR-330-3p, hsa-miR-6829-3p,
hsa-miR-376b-3p, hsa-miR-4537, hsa-miR-3689c, hsa-miR-337-3p, hsa-miR-4659b-3p, hsa-miR-520h, hsa-miR-6730-5p, hsa-miR-30d-5p, hsa-miR-367-3p, hsa-miR-4650-3p, hsa-miR-4472, hsa-miR-4438, hsa-miR-6811-5p, hsa-miR-20a-5p, hsa-miR-627-3p, hsa-miR-4681, hsa-let-7d-3p, hsa-miR-495-5p, hsa-miR-936, hsa-miR-548e-5p, hsa-miR-101-3p, hsa-miR-766-5p, hsa-miR-4279, hsa-miR-199a-5p, hsa-miR-5010-5p,
hsa-miR-4540, hsa-miR-486-3p, hsa-miR-619-5p, hsa-miR-520b-3p, hsa-miR-6865-5p, hsa-miR-5186, hsa-miR-106b-5p, hsa-miR-615-3p, hsa-miR-6783-5p, hsa-miR-6880-5p, hsa-miR-512-3p, hsa-miR-1343-3p, hsa-miR-342-3p, hsa-miR-5581-5p, hsa-miR-24-3p, hsa-miR-3199, hsa-miR-186-5p, hsa-miR-5196-3p, hsa-miR-6780a-5p, hsa-miR-940, hsa-miR-3153, hsa-miR-32-5p, hsa-miR-6774-5p, hsa-miR-6766-5p, hsa-miR-3130-5p,
hsa-miR-1468-3p, hsa-miR-765, hsa-miR-4680-5p, hsa-miR-5703, hsa-miR-4284, hsa-miR-4301, hsa-miR-4786-5p, hsa-miR-6860, hsa-miR-500a-5p, hsa-miR-4772-3p, hsa-miR-488-3p, hsa-miR-3122, hsa-miR-4455, hsa-miR-423-5p, hsa-miR-6733-5p, hsa-miR-106a-5p, hsa-miR-6883-3p, hsa-miR-1247-3p, hsa-miR-509-3-5p, hsa-miR-3613-5p, hsa-miR-4524b-3p, hsa-miR-6856-5p, hsa-miR-5194, hsa-miR-935, hsa-miR-1276,
hsa-miR-6499-3p
